Organism: Rattus norvegicus
Source: Rat Genome Database disease ontology annotations
Evidence codes: ISO sequence orthology

Genes annotated directly (1):
- Espn (espin): ISO from OMIM

Disease: autosomal dominant nonsyndromic deafness 91
An autosomal dominant nonsyndromic deafness characterized by bilateral sensorineural hearing loss without vestibular involvement, onset ranging from the first to the fifth decades of life, and severity from mild to severe, that has material basis in heterozygous mutation in the ESPN gene on chromosome 1p36.
Identifier: DOID:9009448
Synonyms: DEAFNESS, AUTOSOMAL DOMINANT 91; DFNA91
Parent terms: is a autosomal dominant nonsyndromic deafness
